# abnormal developmental process

Organism: Xenopus laevis
Source: Xenbase phenotype annotations

Abnormal developmental process.

Genes whose perturbation gives this phenotype (2):
- pitx3.S (paired like homeodomain 3 S homeolog): morpholino injection PMID:28598520
- pitx3.L (paired like homeodomain 3 L homeolog): morpholino injection PMID:28598520

Identifier: XPO:0133403
